Organism: Mus musculus
Source: CellMarker 2.0
Tissue: Brain
Condition: normal

Marker genes (2):
- Igkc (immunoglobulin kappa constant): experiment (PMID 34949812)
- Sdc1 (syndecan 1): experiment (PMID 34949812)

Cell type: Plasma cell, Brain
Cell Ontology: CL:0000786
Papers: Benchmarking atlas-level data integration in single-cell genomics. Nature methods 2021 (PMID 34949812)
